Organism: Homo sapiens
Source: Harmonizome dataset DISEASES Text-mining Gene-Disease Association Evidence Scores
Set type: disease
Association: gene-disease associations from automated text-mining of biomedical literature
Measurement: association by text-mining

Genes (125):
KIAA1549, NF1, FAM131B, IDH1, GFAP, OLIG2, TP53, TUBG2, IDH2, RAB3IP, DOCK6, ATP23, SRGAP2, NF2, SOX10, CALY, CDKN2A, SRGAP3, SYP, DCTN2, MATN2, PLEKHB1, DOCK2, SPOCK1, FUBP1,
PTEN, HLA-DPA1, YEATS4, BCL7A, MIB1, ALDH1L1, CTDSP2, PBX3, ZBTB20, CNTNAP1, OS9, APOD, FCER1G, SH3GL2, SCGN, RAP1B, QKI, SOX6, OLIG1, NFIC, RAMP3, NFIX, FABP7, PTPN11, NTM,
MIR25, ERBB3, METAP2, NTRK2, RAMP2, IFIT1, SCRT1, DOCK8, HVCN1, IQGAP1, MGMT, FRS2, ROBO1, AGO2, FCGRT, KDR, H3-3A, H3-3B, PPP1R12A, TYROBP, RBFOX3, CDK4, CDC25B, CRK, NECTIN1,
FMOD, BSG, CALCRL, HRAS, RB1, DCLK3, ONECUT2, RANBP9, DAXX, HIC1, MEGF6, NFIB, MLX, SOX2, DMBT1, FGD1, VEGFA, FLT1, PDGFRA, RPTOR, CD276, CRLF1, PCNA, FOXG1, MIR210,
A2M, FGFR1, EEF1A1, MCM2, HLA-DPB1, NR2E1, NES, CHI3L1, RICTOR, TGM1, CFH, PTN, MAPK1, CD68, ATRX, SGCA, MBP, FGF19, FCGR2A, CLU, SOX9, CST3, CD44, ENO2, SMUG1

Set: pilocytic astrocytoma
An astrocytoma that is characterized by cells that look like fibers when viewed under a microscope and is located_in the brain. (Human Disease Ontology, DOID_4851)
